# Hypoplasia of the fallopian tube

Organism: Homo sapiens
Source: Human Phenotype Ontology gene annotations

Developmental hypoplasia of the fallopian tube.

Genes with this phenotype in their diseases (3):
- DCAF17 (DDB1 and CUL4 associated factor 17): Woodhouse-Sakati syndrome (OMIM:241080); Woodhouse-Sakati syndrome (ORPHA:3464, very frequent)
- DHH (desert hedgehog signaling molecule): 46,XY sex reversal 7 (OMIM:233420, frequent)
- WNT3 (Wnt family member 3): tetraamelia syndrome 1 (OMIM:273395, 1/2)

Identifier: HP:0008697
Synonyms: Rudimentary fallopian tubes; Underdeveloped fallopian tube
Parent terms: is a Aplasia/Hypoplasia of the fallopian tube
